Organism: Homo sapiens
Source: Harmonizome dataset GeneRIF Biological Term Annotations
Set type: biological term
Association: gene-biological term associations from literature-supported statements describing functions of genes
Measurement: association by literature curation

Genes (9):
MMP3 LOXL1 CNTNAP2 TNF MTHFR ELN CEACAM5 APOE MMP1

Gene list: exfoliation
